Relations of Homo sapiens TYMP in MSigDB transcription factor motif sets, through Pathway Commons

TYMP has its expression controlled by ELK1; ETS1; GABPB1; TCF3.